Organism: Homo sapiens
Source: PTMsigDB
Category: kinase substrate sites curated by PhosphoSitePlus

Substrates and sites (2):
- PDHA1 (pyruvate dehydrogenase E1 subunit alpha 1): S300; S293; S232
- PDHA2 (pyruvate dehydrogenase E1 subunit alpha 2): S298; S291

Kinase: PDHK2/PDK2
